Organism: Drosophila melanogaster
Source: Gene Ontology annotations
Aspect: molecular function
Evidence codes: IBA biological aspect of ancestor

Genes annotated directly (2):
- Ufc1 (Ubiquitin-fold modifier conjugating enzyme 1): enables, IBA
- Ufl1: enables, IBA

GO term: UFM1 transferase activity
Catalysis of the transfer of UFM1 from one protein to another via the reaction X-UFM1 + Y = Y-UFM1 + X, where both X-UFM1 and Y-UFM1 are covalent linkages.
Identifier: GO:0071568
Parent terms: is a ubiquitin-like protein transferase activity
Child terms with annotated genes: UFM1 conjugating enzyme activity (1); UFM1 ligase activity (1)
